# potassium ion transport

Organism: Candida albicans SC5314
Source: Gene Ontology annotations
Aspect: biological process
Evidence codes: IBA biological aspect of ancestor; IDA direct assay; IGI genetic interaction; IMP mutant phenotype; NAS non-traceable author statement

The directed movement of potassium ions (K+) into, out of or within a cell, or between cells, by means of some agent such as a transporter or pore.

Genes annotated directly (6):
- ENA21 (Ena21p): involved in, IBA
- CAALFM_C301680CA (uncharacterized protein): involved in, IBA
- ENA2 (Na(+)-exporting P-type ATPase): involved in, IBA
- TOK1 (Tok1p): acts upstream of or within, IMP PMID:19175416
- HAK1 (Hak1p): acts upstream of or within, NAS PMID:15470236 | involved in, IBA
- CNH1 (Cnh1p): acts upstream of or within, IGI with SGD:S000002447, SGD:S000004128, SGD:S000002445, SGD:S000002446 PMID:11522287; IDA PMID:11382758; IMP PMID:17660424

Further genes annotated to more specific terms (3):
CAALFM_C306710WA, NHX1, TRK1

Identifier: GO:0006813
Synonyms: cellular potassium ion transport
Parent terms: is a metal ion transport
Child terms with annotated genes: potassium ion transmembrane transport (6)
